Organism: Homo sapiens
Source: DISEASES (Jensen lab), knowledge channel; confidence from 1 to 5

Genes annotated directly (1):
- CYP4V2 (cytochrome P450 family 4 subfamily V member 2): confidence 5, MedlinePlus

Term: Bietti crystalline corneoretinal dystrophy
A retinal degeneration that is characterized by crystals in the cornea, shiny deposits on the retina and progressive atrophy of the retina, choriocapillaris and choroid, has material basis in autosomal recessive inheritance of homozygous or compound heterozygous mutation in the CYP4V2 gene on chromosome 4q35.
Identifier: DOID:0050664
Synonyms: BCD; Bietti's crystalline corneoretinal dystrophy; Bietti's crystalline dystrophy; Bietti Crystalline Dystrophy; Bietti Crystalline Retinopathy; Bietti tapetoretinal degeneration with marginal corneal dystrophy
Parent terms: is a corneal dystrophy; is a retinal disease; is a retinal degeneration
